Gene list: GOCC_TRIGLYCERIDE_RICH_PLASMA_LIPOPROTEIN_PARTICLE
Species: Mus musculus
Database: MSigDB 2026.2.Mm, GO cellular component
Description: triglyceride-rich plasma lipoprotein particle
Exact source: GO:0034385

Members (26):
- Apob (apolipoprotein B)
- Apol11a (apolipoprotein L 11a)
- Apol7e (apolipoprotein L 7e)
- Apoc4 (apolipoprotein C-IV)
- Apol9b (apolipoprotein L 9b)
- Selenos (selenoprotein S)
- App (amyloid beta precursor protein)
- Apoh (apolipoprotein H)
- Apom (apolipoprotein M)
- Apoc3 (apolipoprotein C-III)
- Apol8 (apolipoprotein L 8)
- Apol7c (apolipoprotein L 7c)
- Apoa1 (apolipoprotein A-I)
- Apol11b (apolipoprotein L 11b)
- Apoa5 (apolipoprotein A-V)
- Apol10b (apolipoprotein L 10B)
- Apoe (apolipoprotein E)
- Apoa2 (apolipoprotein A-II)
- Apol10a (apolipoprotein L 10A)
- Apol9a (apolipoprotein L 9a)
- Apoa4 (apolipoprotein A-IV)
- Apoc2 (apolipoprotein C2)
- Apol7b (apolipoprotein L 7b)
- Apol7a (apolipoprotein L 7a)
- Pcyox1 (prenylcysteine oxidase 1)
- Apoc1 (apolipoprotein C-I)
